# negative regulation of cyclin-dependent protein serine/threonine kinase activity

Organism: Saccharomyces cerevisiae S288C
Source: Gene Ontology annotations
Aspect: biological process
Evidence codes: IDA direct assay; IMP mutant phenotype

Any process that stops, prevents, or reduces the frequency, rate or extent of cyclin-dependent protein serine/threonine kinase activity.

Genes annotated directly (1):
- CDC6 (AAA family ATPase CDC6): involved in, IMP (has input SGD:S000218090) PMID:11460169; IDA (has input SGD:S000218090) PMID:8930895

Identifier: GO:0045736
Parent terms: is a regulation of cyclin-dependent protein serine/threonine kinase activity; is a negative regulation of cell cycle; is a negative regulation of protein serine/threonine kinase activity; is a negative regulation of cyclin-dependent protein kinase activity
